# MAK (male germ cell associated kinase)

Organism: Homo sapiens
Source: KEA3, mentha library
Content: binding partners from mentha

Interacting proteins (16):
ANAPC11, APP, CDC37, CDK20, CILK1, FLG, FZR1, KATNIP, MAK, NDUFB7, NECTIN3, PPP2CB, PRDX2, SERINC1, SLAMF7, SND1
